Organism: Mus musculus
Source: Gene Ontology annotations
Aspect: molecular function
Evidence codes: IBA biological aspect of ancestor; IDA direct assay; IEA electronic annotation; IMP mutant phenotype; ISO sequence orthology; ISS sequence or structural similarity

Genes annotated directly (59):
- Pou5f1 (POU domain, class 5, transcription factor 1): enables, IDA (has input Rlim) PMID:24268575; IDA (has input Xist) PMID:24268575
- Hdac2 (histone deacetylase 2): enables, IDA PMID:18458156
- Zic2 (zinc finger protein of the cerebellum 2): enables, IDA PMID:20676059
- Vax2 (ventral anterior homeobox 2): enables, IDA (has input Pax6) PMID:15905411
- Myod1 (myogenic differentiation 1): enables, IDA (has output Mymk) PMID:25085416
- Kdm5a (lysine demethylase 5A): enables, IDA PMID:18483221
- Foxc2 (forkhead box C2): enables, IEA; ISO; ISS PMID:9169153
- Suz12 (SUZ12 polycomb repressive complex 2 subunit): enables, IDA PMID:18483221; IBA
- Sox2 (SRY (sex determining region Y)-box 2): enables, IDA PMID:24268575
- Per1 (period circadian clock 1): enables, IDA PMID:24610784
- Tox (thymocyte selection-associated high mobility group box): enables, IDA PMID:25527292; IBA
- Ogt (O-linked N-acetylglucosamine (GlcNAc) transferase (UDP-N-acetylglucosamine:polypeptide-N-acetylglucosaminyl transferase)): enables, IDA PMID:22878500
- Thra (thyroid hormone receptor alpha): enables, IDA PMID:17952069
- Cebpa (CCAAT/enhancer binding protein alpha): enables, IDA (occurs in brown adipose tissue) PMID:25921091
- Ep300 (E1A binding protein p300): enables, IDA PMID:18458156; IBA; ISO
- Actn4 (actinin alpha 4): enables, ISO
- Klf4 (Kruppel-like transcription factor 4 (gut)): enables, IDA PMID:32467224
- Zic3 (zinc finger protein of the cerebellum 3): enables, IDA PMID:32868762
- Gli2 (GLI-Kruppel family member GLI2): enables, IDA (occurs in progenitor cell) PMID:23201751
- Neurog3 (neurogenin 3): enables, IDA PMID:16511571
- Rxra (retinoid X receptor alpha): enables, IDA PMID:17952069; IDA (occurs in macrophage; has input Mexis) PMID:29431742
- Cebpb (CCAAT/enhancer binding protein beta): enables, IDA (occurs in brown adipose tissue) PMID:25921091
- Srf (serum response factor): enables, IDA (has input Acta2) PMID:18458156
- Nr1h2 (nuclear receptor subfamily 1, group H, member 2): enables, IDA (occurs in macrophage; has input Mexis) PMID:29431742
- Ezh2 (enhancer of zeste 2 polycomb repressive complex 2 subunit): enables, IDA PMID:18483221; IDA PMID:24137001; IEA; ISO
- Stat3 (signal transducer and activator of transcription 3): enables, ISS; ISO
- Ppargc1a (peroxisome proliferative activated receptor, gamma, coactivator 1 alpha): enables, IDA PMID:17952069
- Atoh1 (atonal bHLH transcription factor 1): enables, IDA (has input Barhl2) PMID:15788459
- Wbp2 (WW domain binding protein 2): enables, IBA; IEA; ISO
- Notch1 (notch 1): enables, IDA (has input Gata3) PMID:17658278
- Pitx2 (paired-like homeodomain transcription factor 2): enables, IDA (has input Myf5) PMID:21035439; IDA (has input Myod1) PMID:21035439
- Myog (myogenin): enables, IDA PMID:22847234; IDA (has output Mymk) PMID:25085416
- Xbp1 (X-box binding protein 1): enables, ISS; ISO
- Hsf3 (heat shock transcription factor 3): enables, IDA PMID:19864465
- Dhx9 (DExH-box helicase 9): enables, ISS; ISO
- Ddx17 (DEAD box helicase 17): enables, IDA (has input Abca1) PMID:29431742
- Top1 (topoisomerase (DNA) I): enables, ISO; IEA
- Hcfc1 (host cell factor C1): enables, IDA PMID:22878500
- Nr1h3 (nuclear receptor subfamily 1, group H, member 3): enables, IMP (occurs in macrophage; has input Abca1) PMID:29431742
- Bap1 (Brca1 associated protein 1): enables, IDA PMID:22878500
- Bcl6 (B cell leukemia/lymphoma 6): enables, IDA (occurs in CD8-positive, alpha-beta T cell; has input Gzmb) PMID:17125145
- Mecp2 (methyl CpG binding protein 2): enables, ISO
- Runx2 (runt related transcription factor 2): enables, IDA (part of osteoblast differentiation; part of positive regulation of gene expression) PMID:21930712
- Hdac3 (histone deacetylase 3): enables, IDA PMID:18458156; IDA PMID:32467224
- Prdm14 (PR domain containing 14): enables, IDA PMID:24268575
- Foxo1 (forkhead box O1): enables, IDA PMID:29320745
- Med1 (mediator complex subunit 1): enables, ISO; IEA
- Thrb (thyroid hormone receptor beta): enables, IDA PMID:17952069; IEA
- Eomes (eomesodermin): enables, IDA (occurs in neocortex; has input Tbr1; has input Eomes; has input Pax6) PMID:30186101; IEA
- Tbr1 (T-box brain transcription factor 1): enables, IDA (occurs in neocortex; has input Eomes) PMID:30186101; IEA
- Kdm6a (lysine (K)-specific demethylase 6A): enables, IDA PMID:23658530; IBA
- Clock (clock circadian regulator): enables, IDA PMID:24610784
- Vax1 (ventral anterior homeobox 1): enables, IDA (has input Pax6) PMID:15905411
- Smad3 (SMAD family member 3): enables, IDA PMID:16224064
- Kdm4d (lysine (K)-specific demethylase 4D): enables, IDA PMID:6953429
- Rxrb (retinoid X receptor beta): enables, IDA (occurs in macrophage; has input Mexis) PMID:29431742
- Nkap (NFKB activating protein): enables, IDA PMID:20610818
- Foxo3 (forkhead box O3): enables, IDA PMID:17521387
- Pax6 (paired box 6): enables, IDA (occurs in neocortex; has input Eomes; has input Pax6) PMID:30186101

Genes annotated directly: enables, IBA (18):
- Sbno2 (strawberry notch 2)
- Pwp1 (PWP1 homolog, endonuclein)
- Lemd3 (LEM domain containing 3)
- Kdm6b (KDM1 lysine (K)-specific demethylase 6B)
- Tox3 (TOX high mobility group box family member 3)
- Tox2 (TOX high mobility group box family member 2)
- Uty (ubiquitously transcribed tetratricopeptide repeat containing, Y-linked)
- Wbp2nl (WBP2 N-terminal like)
- Kdm3b (KDM3B lysine (K)-specific demethylase 3B)
- Hr (Hr, lysine demethylase and nuclear receptor corepressor)
- Lemd2 (LEM domain containing 2)
- Jmjd1c (jumonji domain containing 1C)
- Crebbp (CREB binding protein)
- Kdm3a (lysine (K)-specific demethylase 3A)
- Tox4 (TOX high mobility group box family member 4)
- Atrx
- Sbno1 (strawberry notch 1)
- Pole3 (polymerase (DNA directed), epsilon 3 (p17 subunit))

Genes annotated directly: enables, IEA; ISO (12):
Ruvbl2, H1f4, H1f0, Rela, H1f5, Macroh2a1, H2az1, H1f2, Rara, H1f3, Macroh2a2, H1f1

Genes annotated directly: enables, ISS; IEA; ISO (9):
- Apex1 (apurinic/apyrimidinic endonuclease 1)
- Gata1 (GATA binding protein 1)
- Grhl1 (grainyhead like transcription factor 1)
- Grhl2 (grainyhead like transcription factor 2)
- Grhl3 (grainyhead like transcription factor 3)
- Hnrnpu (heterogeneous nuclear ribonucleoprotein U)
- Hsf1 (heat shock factor 1)
- Insm1 (insulinoma-associated 1)
- Sirt6 (sirtuin 6)

Further genes annotated to more specific terms (17):
Ahdc1 Ctcf Gm20379 H1f10 H1f6 H1f8 H1f9 Hmga2 Hmgn1 Hmgn2 Hmgn3 Hmgn5 Msl2 Pcbp2 Rcc1 Vrk1 Zic1

GO term: chromatin DNA binding
Binding to DNA that is assembled into chromatin.
Identifier: GO:0031490
Parent terms: is a DNA binding; is a chromatin binding
Child terms with annotated genes: nucleosomal DNA binding (20); chromatin insulator sequence binding (1); chromatin loop anchoring activity (7)
